# ZFY (zinc finger protein Y-linked)

Organism: Homo sapiens
Source: ChEA3 tissue library, liver
Content: genes co-expressed with the factor in samples of this tissue

Co-expressed genes (300):
ZNF839P1, SEC22B, PKD1L3, SMAD1, OR2C3, PRPF18, ABCB1, AC010547.9, BMS1P2, ULK4P2, GOLGA8M, AC004381.8, RP3-465N24.5, NFATC3, SLC30A5, CASP8AP2, BMS1P4, PZP2P, HAPSTR1, FAM91A1, UBXN8, RP11-128B16.5, HNRNPA1P62, CCPG1, RP11-508N22.9,
RP11-382B18.5, ZP3RP, SCAMP1, LRTM3, AC092798.2, ZNF518A, RP11-206L10.8, RBBP4P2, RP11-307N16.6, YTHDF3, SEC16B, ALG10, MRPL35P3, PARGP1, RP4-614O4.11, PTCHD3P1, GLUD1P6, RP11-453E17.3, RP11-505K9.4, CTD-2547E10.6, AC007389.1, RP11-50E11.2, PGBD4P3, TEX12, RRN3P2,
RPS21P4, PSMB3P2, HSFY2, AC023908.1, RP11-343C2.7, RP11-23J9.7, CCDC179, YWHAEP7, GPR79P, BMS1P21, SPINK7, DEFB109D, API5P2, RP11-84A14.6, CLCP1, FAM238A, RP11-73B2.6, XX-FW81066F1.2, RP11-403I13.4, RP11-611O2.3, RP11-369J21.13, AL365273.1, RP11-478C6.2, ST3GAL1P1, TRIM26BP,
OFD1P6Y, ZNF705EP, ANTXRLP1, AC007228.8, MT1CP, IDI2, SIGLEC22P, FAM25A, HCG22, RP11-741G21.1, SMIM2, PSPC1P1, UBE2L2, XX-CR54.1, RP5-937E21.8, AC005779.2, ESRRAP2, RP13-210D15.4, CLDN34, H3P4, LRRC77P, ANOS2P, ST13P5, AC010642.2, AP002884.2,
BP-2171C21.2, RP11-157L3.6, CEP164P1, CLCA4, CTB-20D2.1, SCGB1A1, MIPEPP3, RP11-1036E20.7, SAA2-SAA4, RP11-342A23.1, CTD-2313N18.7, MUC22, OR5AK2, PFN1P3, CALML3, SLC6A21P, LINC00674, RP11-100G15.12, RPL7P60, RP11-15B24.3, CC2D2B, CCDC196, IFITM4P, RP11-403I13.9, BMS1P7,
GLUD1P3, OR6M3P, AC018735.1, TRGV2, PCBP2P1, RPL23AP81, ZNF705A, PGA5, CTD-2285G11.1, RP11-697N18.3, IMPA1P1, RP11-343C2.9, RP11-143H17.1, MT1DP, PPIEL, PPP1R2P2, MED28P7, RP11-212P7.1, RPL13P6, BMS1P3, RP11-10G12.2, RP11-605P22.1, HNRNPA1P7, RP11-885B4.2, RP5-1173I20.1,
RP11-1221G12.2, RP11-98L12.2, RP11-403P17.5, RP11-27I1.4, RPL23AP51, RP11-69H7.2, CTC-490E21.12, PPP1R2, RP11-407P15.1, ADRB3, FADS2B, RP11-25H11.1, RP11-346J10.2, SUGT1P3, TSSK1B, HCG27, RP11-848G14.2, OR7E47P, AHCYP2, RP11-495P10.10, RNF2P1, PFN1P6, HMGN2P28, C21orf91, RP11-77K12.5,
CTD-2666L21.1, RP11-123K3.4, HNRNPCP2, HMGN2P35, CH17-478G19.2, SPTLC1P1, RP11-266K4.1, CTD-2207L17.1, HMGB3P20, AC243587.1, HMGN2P5, LILRA3, AC000095.12, GLUD1P2, TRGV1, C1QTNF9B, ANKRD7, WASHC2FP, RP11-475I24.9, HMGN2P38, RP11-111F5.5, KIAA0040, ARMH4, NKAPP1, ASB15,
FAM91A3P, ROCK1, PFN1P4, GNRHR, RP11-467J12.4, RP11-23J9.6, ERICH6, LMAN1L, PRSS51, GJA9, RPL23AP34, FAM25BP, RP11-295P9.13, RP11-231C14.6, RP11-6B6.3, MT1X, RP5-1065J22.4, CTC-312O10.2, IGKJ2, H3-7, AC092835.2, ADAD2, RP11-55J15.2, OR5BK1P, DEFB109B,
AC130709.1, PCBP2, AC213203.1, DFFBP1, AC018804.6, TSSK2, RP11-236F9.2, RP11-274B21.13, RP11-303G3.6, ADAM20P1, CFAP99, SVIL2P, VPS11, TSTD3P, RPL23AP11, MRPL35P2, R3HDM2, LDHAL6B, PRIM2, PARG, RPSAP41, AC093642.5, NUS1P2, RSU1P3, PTMAP4,
OR2A1, TMED6, OR5BT1P, CSPG4P11, RP11-58C22.1, RP11-553K23.2, DEFB109A, DPPA2P3, CRNN, SEPTIN14P19, ULK4P1, SLC39A12, ZNF267, FDPSP7, AC010091.1, SPAAR, SUGT1P1, RP11-214K3.25, CHRNB2, VN1R34P, AC144568.4, RP11-1281K21.2, MYOT, RP11-456N14.6, GCSHP3,
RP11-295H24.3, COX7BP2, RP11-702H23.2, SLC25A52, OR5AK1P, RPL23AP53, FBP2, ANKRD20A17P, RP11-572F4.1, AC025263.3, RP11-322E11.6, RP11-146B14.1, AC073135.8, CICP6, OR10J7P, SUGT1, GS1-124K5.8, FAM238B, OR6U2P, SEPTIN7P6, LA16C-306E5.2, HMGN2P27, PPP1R2B, RP11-795F19.5, RP11-330M2.4
